Organism: Homo sapiens
Source: miEAA, miRWalk Diseases mature

microRNAs (9):
- hsa-miR-27b-3p
- hsa-miR-200a-3p
- hsa-miR-192-5p
- hsa-miR-128-3p
- hsa-miR-217-5p
- hsa-miR-532-5p
- hsa-miR-769-5p
- hsa-miR-603
- hsa-miR-141-3p

microRNA set: Colitis
